# Pulmonary surfactant protein B deficiency of

Organism: Homo sapiens
Source: Enrichr library Rare Diseases GeneRIF ARCHS4 Predictions
Set type: genes associated with a disease
Resource: https://www.ncbi.nlm.nih.gov/gene/about-generif

Genes (200):
THBD, MFAP4, WWC3, VEGFD, WFDC2, SDC4, SLFN11, CRTAC1, TMT1A, SGMS2, PGC, AC234582.1, INMT, RPS6KA2, CXCL17, FOSL2, VWA1, FAM216B, DLC1, SPATA18, PRX, SFTPD, TMEM100, ROS1, ABHD2,
EPHX1, AQP1, SLC22A31, MUC1, APLP2, AGTR2, LPCAT1, SECISBP2L, C4BPA, CGN, MRC1, UNC13B, RTKN2, CYP2B7P, AQP3, NAPSA, TMEM63B, CEBPD, MYO5C, SNX1, MALL, SFTPC, LAMP3, ZFP36, CAPN8,
TSPAN13, CAPN2, DUOX1, ITGB6, C1QB, ADAMTS7P3, BHLHE40, AMY1C, GPRC5A, CCL18, ATP13A4, TPPP3, KCTD12, SFTPB, ICAM1, ADH1B, COL6A6, SPTBN1, MPZL2, SCNN1A, CIRBP, SFTPA2, MSR1, AHR, SPOCK2,
ARAP1, IL1R1, NEDD9, C16orf89, TBX4, MS4A7, C7, SNX30, LRRN4, PLA2G4F, VWF, STAT3, LIMD1, RHOBTB2, CTSE, CALCOCO1, NPNT, ARHGEF2, CLIC6, CLIC5, EMP2, DDX17, ATP2C2, SCPEP1, UBXN10,
SFTA3, SDR16C5, ACADL, NPC2, SLC6A14, SUSD2, VIPR1, AHCYL2, ZBTB4, AOC3, LTBP4, CIMIP1, RAMP3, CYBRD1, SLCO2A1, ALDH2, DRAM1, CYP4B1, TGFBR2, SYNE1, MINK1, CYB5A, EZR, SCEL, CACNA2D2,
AKAP13, GKN2, EPAS1, TMEM125, CTSH, AQP4, RBMS2, TNFSF13, SCGB3A2, SFTPA1, CELSR1, CXCL16, TCIM, RAB11FIP1, ARHGAP31, SLC22A3, A2M, C1orf116, FOXJ1, STAT6, NR4A1, HPGD, AGER, LMO7, DUOXA1,
TNXB, SERPING1, PNPLA6, RPL13AP17, LRRK2, PTPRB, CLDN18, STOM, FMO2, SLC39A8, TNS1, KLF13, MLPH, MARCO, BTG2, COL4A3, STEAP4, JCAD, CEACAM6, ALS2CL, SCN7A, CDHR3, SLC46A2, RNF145, KRT16P2,
TNS2, SLC26A9, TACC1, SFTA2, ELF3, SCGB3A1, SCNN1B, ABCA3, LRRC32, ASAH1, FOSB, PEBP4, MLLT6, SLC6A4, FCN3, NKX2-1, ETS2, SLC1A7, SLC34A2, AGR3, RGCC, NDNF, ALDH3B1, ATP11A, ADGRF5
